Organism: Homo sapiens
Source: Enrichr library Virus-Host PPI P-HIPSTer 2020
Set type: human proteins that interact, or are predicted to interact, with a virus or viral protein
Resource: http://phipster.org/

Genes (66):
APOH, ARHGEF11, ARHGEF4, B2M, BAG3, C4BPA, CASP3, CD46, CD55, CD8A, CFH, CFHR4, CFHR5, CSMD1, CSMD2, CSMD3, DAAM1, DIAPH1, EP300, EVL, EZR, F13B, FASLG, FBLN7, FMNL1,
FN1, GRB2, HLA-DMA, ILK, LILRB1, LILRB2, MASP2, MEX3C, MSN, NFKB1, PDE4D, PFAS, PSMD4, RAD23B, SELE, SELL, SELP, SEZ6, SEZ6L, SFN, SRC, SRPK2, SRPX, STAT1, STAT3,
SUSD4, SVEP1, TPO, UBC, UBD, VARS1, VCAM1, VCAN, WASF1, YLPM1, YWHAB, YWHAE, YWHAG, YWHAH, YWHAQ, YWHAZ

Gene list: Horsepox virus HSPV182 (EEV membrane glycoprotein; Provisional)
